GO term: calpain complex
Species: Mus musculus
Database: Gene Ontology annotations
Description: A calcium-dependent protease complex that processes its substrate by limited proteolysis rather than degrading it. In some cases limited proteolysis is required for the activation of its substrate.
Identifier: GO:0110158
Parent terms: is a caspase complex; part of cytoplasm
Aspect: cellular component
Evidence codes: IBA biological aspect of ancestor; IEA electronic annotation; ISO sequence orthology; ISS sequence or structural similarity

Genes annotated directly (4):
- Capns2 (calpain, small subunit 2): part of, IBA
- Capn1 (calpain 1): part of, ISS
- Capns1 (calpain, small subunit 1): part of, IBA; IEA; ISS; ISO
- Capn2 (calpain 2): part of, IEA; ISO
